# PMC11481653-mmc33.pdf-117-ESR2_ESR2

Organism: Homo sapiens
Source: Harmonizome dataset Rummagene Transcription Factor Associations 2026
Set type: transcription factor
Association: gene-transcription factor associations from automated text-mining of biomedical literature
Measurement: association by text-mining

Genes (17):
- ADRB2 (adrenoceptor beta 2)
- AR (androgen receptor)
- CAMSAP2 (calmodulin regulated spectrin associated protein family member 2)
- CCNA2 (cyclin A2)
- CDK2 (cyclin dependent kinase 2)
- CHEK1 (checkpoint kinase 1)
- DPP4 (dipeptidyl peptidase 4)
- ESR1 (estrogen receptor 1)
- GSK3B (glycogen synthase kinase 3 beta)
- HSP90AB1 (heat shock protein 90 alpha family class B member 1)
- MAPK14 (mitogen-activated protein kinase 14)
- NCOA1 (nuclear receptor coactivator 1)
- NCOA2 (nuclear receptor coactivator 2)
- PPARG (peroxisome proliferator activated receptor gamma)
- PRSS1 (serine protease 1)
- PTGS2 (prostaglandin-endoperoxide synthase 2)
- RXRB (retinoid X receptor beta)

Study: PMC11481653
